Structure: SM1L.pap
Species: Caenorhabditis elegans
Database: WormBase anatomy annotations
Description: post-embryonic cell of pedigree SM1L.pap
Identifier: WBbt:0007294
Parent terms: is a post-embryonic cell

Genes expressed here (1):
- dig-1 (Mesocentin): WBPaper00028377
